SEC62 (Homo sapiens): relations recorded in curated interaction databases

SEC62 interacts with AAAS (BioGRID) [PMID 34079125]; ABHD12 (BioGRID) [PMID 34079125]; ACBD3 (BioGRID) [PMID 34079125]; ACBD5 (BioGRID) [PMID 34079125]; ACKR2 (BioGRID) [PMID 33961781]; ACSL3 (BioGRID) [PMID 34079125]; ADAM17 (BioGRID) [PMID 34079125]; ADCY9 (BioGRID) [PMID 34079125]; AFDN (BioGRID) [PMID 32788342]; AGPAT1 (BioGRID) [PMID 34079125]; AGPAT2 (BioGRID) [PMID 33961781]; AGPAT4 (BioGRID) [PMID 33961781]; AHCYL1 (BioGRID) [PMID 34079125]; AKAP11 (BioGRID) [PMID 34079125]; ALDH3A2 (BioGRID) [PMID 34079125]; ANKLE2 (BioGRID) [PMID 32788342, 34079125]; ANKRD46 (BioGRID) [PMID 35271311]; ANO10 (BioGRID) [PMID 34079125]; ANO6 (BioGRID) [PMID 34079125]; AP3B1 (BioGRID) [PMID 33961781]; AP3B2 (BioGRID) [PMID 33961781]; APBB1 (BioGRID) [PMID 34079125]; APP (BioGRID) [PMID 34079125]; ARF1 (BioGRID) [PMID 34079125]; ARFGAP3 (BioGRID) [PMID 34079125].
SEC62 interacts with ARHGAP1 (BioGRID) [PMID 34079125]; ARL6IP5 (BioGRID) [PMID 34079125]; ARMCX3 (BioGRID) [PMID 33961781]; ASIC2 (BioGRID) [PMID 33961781]; ATF6 (BioGRID) [PMID 32788342, 34079125]; ATL1 (BioGRID) [PMID 32788342, 34079125]; ATP12A (BioGRID) [PMID 33961781]; ATP13A1 (BioGRID) [PMID 34079125]; ATP1A1 (BioGRID) [PMID 34079125]; ATP1A3 (BioGRID) [PMID 33961781]; ATP2A2 (BioGRID) [PMID 34079125]; ATP2A3 (BioGRID) [PMID 33961781]; ATP2B1 (BioGRID) [PMID 34079125]; ATP5F1C (BioGRID) [PMID 32788342]; ATP6AP2 (BioGRID) [PMID 34079125]; AUP1 (BioGRID) [PMID 34079125]; B3GAT1 (BioGRID) [PMID 34079125]; B3GAT3 (BioGRID) [PMID 26186194, 33961781]; B4GALT7 (BioGRID) [PMID 33961781]; B4GAT1 (IntAct/BioGRID) [PMID 28514442, 33961781]; BCAP31 (BioGRID) [PMID 34079125]; BET1 (BioGRID) [PMID 34079125]; BRI3BP (BioGRID) [PMID 33961781, 34079125]; BSG (BioGRID) [PMID 34079125]; BTN3A3 (BioGRID) [PMID 34079125].
SEC62 interacts with C2CD2L (BioGRID) [PMID 34079125]; C6orf47 (BioGRID) [PMID 33961781, 34079125]; C9orf78 (BioGRID) [PMID 35241646]; CALD1 (BioGRID) [PMID 32788342]; CAMLG (BioGRID) [PMID 34079125]; CAND2 (BioGRID) [PMID 33961781]; CANX (BioGRID) [PMID 34079125]; CCDC47 (BioGRID) [PMID 34079125, 35271311]; CCPG1 (BioGRID) [PMID 34079125]; CCT8 (BioGRID) [PMID 32788342]; CDCA3 (BioGRID) [PMID 34079125]; CDK5RAP3 (BioGRID) [PMID 34079125]; CDKAL1 (BioGRID) [PMID 34079125]; CELSR1 (BioGRID) [PMID 34079125]; CELSR2 (BioGRID) [PMID 34079125]; CERS2 (BioGRID) [PMID 34079125]; CERS5 (BioGRID) [PMID 33961781]; CERS6 (BioGRID) [PMID 33961781]; CHML (BioGRID) [PMID 34079125]; CHMP2B (BioGRID) [PMID 34079125]; CHMP7 (BioGRID) [PMID 34079125]; CHST5 (BioGRID) [PMID 33961781]; CHST8 (BioGRID) [PMID 26186194]; CIC (IntAct/BioGRID/HPRD) [PMID 16713569]; CISD2 (BioGRID) [PMID 34079125].
SEC62 interacts with CKAP4 (BioGRID) [PMID 34079125]; CLCC1 (BioGRID) [PMID 34079125]; CLCN2 (BioGRID) [PMID 33961781]; CLCN7 (BioGRID) [PMID 34079125]; CLGN (BioGRID) [PMID 34079125]; CLMN (BioGRID) [PMID 32788342, 34079125]; CLPSL1 (BioGRID) [PMID 26186194, 33961781]; CLPTM1 (BioGRID) [PMID 34079125]; CLUAP1 (BioGRID) [PMID 29615496]; CNR2 (IntAct/BioGRID) [PMID 31616248]; COPB1 (BioGRID) [PMID 33961781]; COPB2 (BioGRID) [PMID 33961781, 34079125]; COPG1 (BioGRID) [PMID 33961781]; COPG2 (BioGRID) [PMID 33961781]; CORO1B (BioGRID) [PMID 32788342]; CORO7 (BioGRID) [PMID 34079125]; CPD (BioGRID) [PMID 34079125]; CSTPP1 (BioGRID) [PMID 32788342]; CTNNB1 (BioGRID) [PMID 33858476]; CWC22 (BioGRID) [PMID 33961781]; CXCR4 (BioGRID) [PMID 33961781]; CYB5A (BioGRID) [PMID 34079125]; CYB5B (BioGRID) [PMID 34079125]; DDRGK1 (BioGRID) [PMID 34079125]; DEFB109B (BioGRID) [PMID 33961781].
SEC62 interacts with DGKE (BioGRID) [PMID 34079125]; DHCR7 (BioGRID) [PMID 34079125]; DHRS13 (BioGRID) [PMID 34079125]; DHRS7 (BioGRID) [PMID 34079125]; DLD (BioGRID) [PMID 32788342]; DNAJC1 (BioGRID) [PMID 34079125]; DNAJC14 (BioGRID) [PMID 34079125]; DNAJC16 (BioGRID) [PMID 34079125]; DOLPP1 (BioGRID) [PMID 34079125]; DPY19L1 (BioGRID) [PMID 34079125]; DSC2 (BioGRID) [PMID 34079125]; DSG2 (BioGRID) [PMID 34079125]; DVL2 (BioGRID) [PMID 32788342]; E2F1 (BIND) [PMID 12808131]; EBAG9 (BioGRID) [PMID 34079125]; EDEM1 (BioGRID) [PMID 32423001]; EHBP1 (BioGRID) [PMID 34079125]; EI24 (BioGRID) [PMID 34079125]; EIF2AK3 (BioGRID) [PMID 34079125]; EIF2B1 (BioGRID) [PMID 33961781]; EIF2B2 (BioGRID) [PMID 33961781]; EIF2B3 (BioGRID) [PMID 33961781]; EIF2B4 (BioGRID) [PMID 33961781]; EIF2B5 (BioGRID) [PMID 33961781]; ELOVL2 (BioGRID) [PMID 34079125].
SEC62 interacts with ELOVL4 (BioGRID) [PMID 34079125]; ELOVL5 (BioGRID) [PMID 34079125]; EMC7 (BioGRID) [PMID 34079125]; EMC8 (BioGRID) [PMID 34079125]; EMD (BioGRID) [PMID 34079125]; ENDOD1 (BioGRID) [PMID 33961781]; EP300 (BioGRID) [PMID 33742100]; EPB41 (BioGRID) [PMID 32788342]; EPB41L2 (BioGRID) [PMID 32788342]; EPB41L3 (BioGRID) [PMID 32788342]; ERC1 (BioGRID) [PMID 32788342]; ESR2 (BioGRID) [PMID 29509190]; ESYT1 (BioGRID) [PMID 34079125]; ESYT2 (BioGRID) [PMID 32788342, 34079125]; EVI5 (BioGRID) [PMID 33961781]; EVI5L (BioGRID) [PMID 33961781]; EXOG (BioGRID) [PMID 33961781]; EXTL2 (BioGRID) [PMID 33961781]; FADS2 (BioGRID) [PMID 34079125]; FAF2 (BioGRID) [PMID 34079125]; FAM114A2 (BioGRID) [PMID 34079125]; FAM169A (BioGRID) [PMID 34079125]; FAM177A1 (BioGRID) [PMID 34079125]; FAM20C (BioGRID) [PMID 32149426]; FAM3C (BioGRID) [PMID 33961781].
SEC62 interacts with FDFT1 (BioGRID) [PMID 34079125]; FKBP8 (BioGRID) [PMID 34079125]; FKRP (BioGRID) [PMID 33961781]; FLNA (BioGRID) [PMID 32788342]; FNDC3A (BioGRID) [PMID 32788342, 34079125]; FOXK2 (BioGRID) [PMID 33961781]; FRAS1 (BioGRID) [PMID 34079125]; FUNDC2 (BioGRID) [PMID 26186194]; FUT8 (BioGRID) [PMID 33961781]; GABARAP (IntAct/BioGRID) [PMID 31006538, 32620754, 33961781, 37219487]; GABARAPL1 (BioGRID) [PMID 31006538, 33961781]; GABARAPL2 (BioGRID) [PMID 31006538]; GAPDH (IntAct/BioGRID) [PMID 30021884]; GGCX (BioGRID) [PMID 34079125]; GGT7 (BioGRID) [PMID 34079125]; GHDC (BioGRID) [PMID 33961781]; GLUD1 (BioGRID) [PMID 21988832, 32788342]; GOLGA3 (BioGRID) [PMID 34079125]; GOLGA5 (BioGRID) [PMID 32788342]; GOLM1 (BioGRID) [PMID 33961781]; GORASP2 (BioGRID) [PMID 34079125]; GOSR2 (BioGRID) [PMID 34079125]; GPAT3 (BioGRID) [PMID 34079125]; GPAT4 (BioGRID) [PMID 34079125]; GPATCH1 (BioGRID) [PMID 32788342].
SEC62 interacts with GPR182 (BioGRID) [PMID 33961781]; GPR183 (BioGRID) [PMID 26186194, 33961781]; GPR89A (BioGRID) [PMID 33961781]; GPR89B (BioGRID) [PMID 33961781]; GPRIN1 (BioGRID) [PMID 32788342]; GRAMD1A (BioGRID) [PMID 34079125]; GRAMD1B (BioGRID) [PMID 34079125]; GRAMD4 (BioGRID) [PMID 34079125]; GYPB (IntAct/BioGRID) [PMID 28514442, 33961781]; HACD3 (BioGRID) [PMID 34079125]; HEATR3 (BioGRID) [PMID 33961781]; HLA-A (BioGRID) [PMID 34079125]; HLA-C (BioGRID) [PMID 34079125]; HM13 (BioGRID) [PMID 34079125]; HMGCR (BioGRID) [PMID 34079125]; HMOX2 (BioGRID) [PMID 34079125]; HNRNPM (BioGRID) [PMID 32788342]; HS2ST1 (BioGRID) [PMID 33961781]; HSD17B11 (BioGRID) [PMID 34079125]; HSD17B12 (BioGRID) [PMID 34079125]; HSD3B7 (BioGRID) [PMID 34079125]; HSP90B1 (BioGRID) [PMID 32788342]; HSPA5 (BioGRID) [PMID 32788342]; IGF2R (BioGRID) [PMID 34079125]; IKBIP (BioGRID) [PMID 34079125].
SEC62 interacts with INF2 (BioGRID) [PMID 34079125]; IPO7 (BioGRID) [PMID 33961781]; IPO8 (BioGRID) [PMID 33961781]; IPO9 (BioGRID) [PMID 33961781]; ITGB1 (BioGRID) [PMID 34079125]; ITGB5 (BioGRID) [PMID 34079125]; ITPR1 (BioGRID) [PMID 34079125]; ITPR2 (BioGRID) [PMID 34079125]; ITPR3 (BioGRID) [PMID 34079125]; JAG1 (BioGRID) [PMID 32788342]; JAG2 (BioGRID) [PMID 34079125]; JPH1 (BioGRID) [PMID 32788342, 34079125]; KCNB2 (BioGRID) [PMID 34079125]; KCNK16 (IntAct/BioGRID) [PMID 26186194, 28514442, 33961781]; KDELR1 (BioGRID) [PMID 33961781]; KTN1 (BioGRID) [PMID 34079125]; LBR (BioGRID) [PMID 34079125]; LDAF1 (BioGRID) [PMID 34079125]; LEMD3 (BioGRID) [PMID 34079125]; LIFR (BioGRID) [PMID 34079125]; LMAN1 (BioGRID) [PMID 34079125]; LMBR1L (BioGRID) [PMID 31073040]; LMF2 (BioGRID) [PMID 34079125]; LMNB1 (BioGRID) [PMID 34079125]; LMNB2 (BioGRID) [PMID 34079125].
SEC62 interacts with LNPEP (BioGRID) [PMID 34079125]; LNPK (BioGRID) [PMID 34079125]; LPAR1 (BioGRID) [PMID 26186194, 33961781]; LPAR2 (BioGRID) [PMID 33961781]; LPCAT1 (BioGRID) [PMID 34079125]; LPCAT2 (BioGRID) [PMID 34079125]; LPGAT1 (BioGRID) [PMID 34079125]; LRIG2 (BioGRID) [PMID 34079125]; LRP2 (BioGRID) [PMID 34079125]; LRRC59 (BioGRID) [PMID 34079125]; LSG1 (BioGRID) [PMID 34079125]; MACO1 (BioGRID) [PMID 34079125]; MAN2A2 (BioGRID) [PMID 33961781]; MAP1LC3B (BioGRID) [PMID 31006538]; MAP4 (BioGRID) [PMID 32788342]; MAPT (IntAct) [PMID 35063084]; MAX (BIND) [PMID 12808131]; MBOAT2 (BioGRID) [PMID 34079125]; MBOAT7 (BioGRID) [PMID 34079125]; MCU (BioGRID) [PMID 33961781]; MCUB (BioGRID) [PMID 33961781]; MFNG (BioGRID) [PMID 33961781]; MGAT4B (BioGRID) [PMID 33961781]; MIA2 (BioGRID) [PMID 34079125]; MIA3 (BioGRID) [PMID 32788342, 34079125].
SEC62 interacts with MIB1 (BioGRID) [PMID 34079125]; MICAL3 (BioGRID) [PMID 34079125]; MIP (BioGRID) [PMID 33961781]; MMGT1 (BioGRID) [PMID 34079125]; MOSPD2 (BioGRID) [PMID 34079125]; MRE11 (BioGRID) [PMID 32788342]; MRS2 (BioGRID) [PMID 33961781]; MRTFB (BioGRID) [PMID 32788342]; MTDH (BioGRID) [PMID 34079125]; MTERF3 (BioGRID) [PMID 33961781]; MXRA7 (BioGRID) [PMID 34079125]; MYC (BIND) [PMID 12808131]; MYH7B (IntAct/BioGRID) [PMID 26496610]; NAP1L3 (BioGRID) [PMID 33961781]; NBAS (BioGRID) [PMID 34079125]; NBR1 (BioGRID) [PMID 33545068]; NCEH1 (BioGRID) [PMID 33961781]; NDC1 (BioGRID) [PMID 34079125]; NFXL1 (BioGRID) [PMID 34079125]; NIPAL1 (BioGRID) [PMID 33961781]; NOP9 (BioGRID) [PMID 33961781]; NOTCH2 (BioGRID) [PMID 34079125]; NSDHL (BioGRID) [PMID 34079125]; NUP133 (BioGRID) [PMID 34079125]; NUP155 (BioGRID) [PMID 34079125].
SEC62 interacts with NUP160 (BioGRID) [PMID 34079125]; NUP42 (BioGRID) [PMID 34079125]; NUP98 (BioGRID) [PMID 34079125]; ODR4 (BioGRID) [PMID 33961781]; OGT (BioGRID) [PMID 32994395]; OSBPL11 (BioGRID) [PMID 34079125]; OSBPL2 (BioGRID) [PMID 34079125]; OSBPL5 (BioGRID) [PMID 32788342]; OSBPL8 (BioGRID) [PMID 32788342, 33961781, 34079125]; OSBPL9 (BioGRID) [PMID 34079125]; P2RY6 (IntAct/BioGRID) [PMID 30833792]; P2RY8 (BioGRID) [PMID 33961781]; P4HB (BioGRID) [PMID 32788342]; PALD1 (BioGRID) [PMID 34079125]; PARP16 (BioGRID) [PMID 34079125]; PBXIP1 (BioGRID) [PMID 34079125]; PCBD1 (IntAct) [PMID 20195357]; PDCL (BioGRID) [PMID 34079125]; PDE2A (BioGRID) [PMID 33087821]; PDE3B (BioGRID) [PMID 34079125]; PDIA3 (BioGRID) [PMID 32788342]; PDIA4 (BioGRID) [PMID 32788342]; PDZD8 (BioGRID) [PMID 34079125]; PGRMC1 (BioGRID) [PMID 34079125]; PGRMC2 (BioGRID) [PMID 34079125].
SEC62 interacts with PIGU (BioGRID) [PMID 34079125]; PKD2 (BioGRID) [PMID 34079125]; PKMYT1 (BioGRID) [PMID 34079125]; PLD3 (BioGRID) [PMID 34079125]; PLPP4 (BioGRID) [PMID 33961781]; PLXNB2 (BioGRID) [PMID 34079125]; POM121C (BioGRID) [PMID 34079125]; POR (BioGRID) [PMID 34079125]; PPP1R15B (BioGRID) [PMID 34079125]; PRAF2 (BioGRID) [PMID 34079125]; PRDX4 (BioGRID) [PMID 32788342]; PREB (BioGRID) [PMID 34079125]; PRKCD (BioGRID) [PMID 34079125]; PRKN (BioGRID) [PMID 35256949]; PTDSS1 (BioGRID) [PMID 34079125]; PTPN1 (BioGRID) [PMID 34079125]; PTPN2 (BioGRID) [PMID 34079125]; RAB11A (BioGRID) [PMID 34079125]; RAB3GAP1 (BioGRID) [PMID 34079125]; RAB3GAP2 (BioGRID) [PMID 34079125]; RAB7A (BioGRID) [PMID 34079125]; RABL3 (BioGRID) [PMID 34079125]; RAF1 (BioGRID) [PMID 36244648]; RAPGEF2 (IntAct/BioGRID) [PMID 26496610]; REEP2 (BioGRID) [PMID 34079125].
SEC62 interacts with REEP4 (BioGRID) [PMID 34079125]; REEP5 (BioGRID) [PMID 34079125]; RER1 (BioGRID) [PMID 33961781]; RETREG1 (BioGRID) [PMID 34079125]; RETREG3 (BioGRID) [PMID 26186194, 33961781]; RHBDD1 (BioGRID) [PMID 31177093]; RINT1 (BioGRID) [PMID 34079125]; RMDN3 (BioGRID) [PMID 32788342]; RNF4 (BioGRID) [PMID 29180619]; ROR2 (BioGRID) [PMID 32788342]; RPN1 (BioGRID) [PMID 34079125]; RPN2 (BioGRID) [PMID 34079125]; RRBP1 (BioGRID) [PMID 34079125]; RTN1 (BioGRID) [PMID 34079125]; RTN3 (BioGRID) [PMID 32788342, 34079125]; RTN4 (BioGRID) [PMID 32788342, 33961781, 34079125]; RUSF1 (BioGRID) [PMID 34079125]; SAR1B (BioGRID) [PMID 34079125]; SC5D (BioGRID) [PMID 34079125]; SCARB1 (BioGRID) [PMID 34079125]; SCD (BioGRID) [PMID 34079125]; SCD5 (BioGRID) [PMID 34079125]; SCFD1 (BioGRID) [PMID 32788342, 34079125]; SCN4A (BioGRID) [PMID 33961781]; SEC16A (BioGRID) [PMID 34079125].
SEC62 interacts with SEC22B (BioGRID) [PMID 34079125]; SEC61B (BioGRID) [PMID 34079125, 35271311]; SEC63 (BioGRID/HPRD) [PMID 10799540, 34079125]; SELENOS (BioGRID) [PMID 34079125]; SEMA4C (BioGRID) [PMID 34079125]; SEMA6A (BioGRID) [PMID 32788342]; SENP1 (BioGRID) [PMID 34079125]; SENP2 (BioGRID) [PMID 34079125]; SERINC2 (BioGRID) [PMID 33961781]; SGPL1 (BioGRID) [PMID 33961781]; SLC12A2 (BioGRID) [PMID 34079125]; SLC30A5 (BioGRID) [PMID 33961781]; SLC33A1 (BioGRID) [PMID 34079125]; SLC38A2 (BioGRID) [PMID 34079125]; SLC39A10 (BioGRID) [PMID 34079125]; SLC39A11 (BioGRID) [PMID 33961781]; SLC39A14 (BioGRID) [PMID 34079125]; SLC39A6 (BioGRID) [PMID 34079125]; SLC3A2 (BioGRID) [PMID 34079125]; SLC4A7 (BioGRID) [PMID 34079125]; SLC6A15 (BioGRID) [PMID 33961781, 34079125]; SLC6A8 (BioGRID) [PMID 34079125]; SLC7A1 (BioGRID) [PMID 34079125]; SLC7A2 (BioGRID) [PMID 34079125]; SLC7A3 (BioGRID) [PMID 33961781].
SEC62 interacts with SLC9A1 (BioGRID) [PMID 34079125]; SLMAP (BioGRID) [PMID 34079125]; SMCR8 (BioGRID) [PMID 34079125]; SMIM12 (BioGRID) [PMID 34079125]; SMPD4 (BioGRID) [PMID 34079125]; SNAP29 (BioGRID) [PMID 34079125]; SNAP47 (BioGRID) [PMID 34079125]; SND1 (BioGRID) [PMID 34079125]; SNX19 (BioGRID) [PMID 34079125]; SOAT1 (BioGRID) [PMID 34079125]; SPCS2 (BioGRID) [PMID 34079125]; SPDL1 (BioGRID) [PMID 34079125]; SPTLC1 (BioGRID) [PMID 34079125]; SRP54 (BioGRID) [PMID 34079125]; SRPRA (BioGRID) [PMID 32788342, 34079125]; SRPRB (BioGRID) [PMID 34079125]; SSR1 (BioGRID) [PMID 34079125]; ST7 (BioGRID) [PMID 34079125]; STBD1 (BioGRID) [PMID 32788342, 34079125]; STIM1 (BioGRID) [PMID 32788342, 34079125]; STIM2 (BioGRID) [PMID 32788342, 34079125]; STT3B (BioGRID) [PMID 34079125]; STX18 (BioGRID) [PMID 34079125]; STX5 (BioGRID) [PMID 32788342, 34079125]; STX8 (BioGRID) [PMID 34079125].
SEC62 interacts with SUCO (BioGRID) [PMID 34079125]; SUN1 (BioGRID) [PMID 34079125]; SUN2 (BioGRID) [PMID 34079125]; SURF4 (BioGRID) [PMID 34079125]; SYAP1 (BioGRID) [PMID 34079125]; SYNE1 (BioGRID) [PMID 32788342, 34079125]; SYNE2 (BioGRID) [PMID 32788342, 34079125]; SYNE3 (BioGRID) [PMID 34079125]; TACC1 (BioGRID) [PMID 34079125]; TAF1 (BIND) [PMID 12808131]; TAOK2 (BioGRID) [PMID 34079125]; TAPT1 (BioGRID) [PMID 34079125]; TAX1BP1 (BioGRID) [PMID 33545068]; TBC1D9B (IntAct/BioGRID) [PMID 26496610]; TBL2 (BioGRID) [PMID 34079125]; TCTN2 (IntAct/BioGRID) [PMID 26638075]; TEX2 (BioGRID) [PMID 34079125]; TEX264 (BioGRID) [PMID 34079125]; TFRC (BioGRID) [PMID 34079125]; TGOLN2 (BioGRID) [PMID 35696571]; TLN1 (BioGRID) [PMID 32788342]; TMCO1 (BioGRID) [PMID 34079125]; TMED10 (BioGRID) [PMID 33961781]; TMED4 (BioGRID) [PMID 33961781]; TMED8 (BioGRID) [PMID 34079125].
SEC62 interacts with TMEM109 (BioGRID) [PMID 34079125]; TMEM131 (BioGRID) [PMID 34079125]; TMEM131L (BioGRID) [PMID 34079125]; TMEM132A (IntAct/BioGRID) [PMID 26496610]; TMEM161A (BioGRID) [PMID 34079125]; TMEM199 (BioGRID) [PMID 34079125]; TMEM201 (BioGRID) [PMID 34079125]; TMEM209 (BioGRID) [PMID 34079125]; TMEM214 (BioGRID) [PMID 34079125]; TMEM230 (BioGRID) [PMID 34079125]; TMEM38B (BioGRID) [PMID 34079125]; TMEM74 (BioGRID) [PMID 33961781]; TMEM9 (BioGRID) [PMID 34079125]; TMPO (BioGRID) [PMID 34079125]; TMT1A (BioGRID) [PMID 34079125]; TMX1 (BioGRID) [PMID 34079125]; TMX3 (BioGRID) [PMID 34079125]; TMX4 (BioGRID) [PMID 34079125]; TOR1AIP1 (BioGRID) [PMID 34079125]; TOR1AIP2 (BioGRID) [PMID 34079125]; TOX3 (BioGRID) [PMID 34079125]; TP53I11 (BioGRID) [PMID 34079125]; TPR (BioGRID) [PMID 32788342]; TPST2 (BioGRID) [PMID 33961781]; TRIM13 (BioGRID) [PMID 34079125].
SEC62 interacts with TRIM67 (BioGRID) [PMID 36215168]; TRPM4 (BioGRID) [PMID 34079125]; TRPM7 (BioGRID) [PMID 34079125]; TSPAN1 (BioGRID) [PMID 33961781]; TSPAN5 (BioGRID) [PMID 26186194, 33961781]; TTYH1 (BioGRID) [PMID 33961781]; TXNDC5 (BioGRID) [PMID 32788342]; TYROBP (BioGRID) [PMID 33961781]; TYW1 (BioGRID) [PMID 34079125]; UBE2J1 (BioGRID) [PMID 34079125]; UBIAD1 (BioGRID) [PMID 34079125]; UBQLN2 (BioGRID) [PMID 30442662]; UBXN4 (BioGRID) [PMID 32788342, 34079125]; UBXN8 (BioGRID) [PMID 34079125]; UFL1 (BioGRID) [PMID 34079125]; UFSP2 (BioGRID) [PMID 33961781]; UNC93B1 (IntAct/BioGRID) [PMID 30833792]; USE1 (BioGRID) [PMID 34079125]; USP20 (BioGRID) [PMID 34079125]; USP33 (BioGRID) [PMID 34079125]; VAMP2 (BioGRID) [PMID 34079125]; VANGL1 (BioGRID) [PMID 34079125]; VANGL2 (BioGRID) [PMID 34079125]; VAPA (BioGRID) [PMID 34079125]; VAPB (BioGRID) [PMID 34079125].
SEC62 interacts with VEZT (BioGRID) [PMID 34079125]; VKORC1L1 (BioGRID) [PMID 34079125]; VMP1 (BioGRID) [PMID 34079125]; VPS13A (BioGRID) [PMID 34079125]; VRK2 (BioGRID) [PMID 34079125]; WDR41 (BioGRID) [PMID 34079125]; WDR44 (BioGRID) [PMID 34079125]; WFS1 (BioGRID) [PMID 34079125]; WLS (BioGRID) [PMID 34079125]; WWOX (BioGRID) [PMID 32788342, 34079125]; XPO6 (BioGRID) [PMID 33961781]; YIF1A (BioGRID) [PMID 34079125]; YIPF5 (BioGRID) [PMID 34079125]; YKT6 (BioGRID) [PMID 34079125]; ZC3HAV1 (BioGRID) [PMID 34079125]; ZFYVE27 (BioGRID) [PMID 33961781, 34079125]; ZMPSTE24 (BioGRID) [PMID 34079125]; ZNF24 (IntAct/BioGRID) [PMID 20195357]; ZW10 (BioGRID) [PMID 34079125].